# Primary Aldosteronism, Seizures, and Neurologic Abnormalities

Organism: Homo sapiens
Source: Rat Genome Database disease ontology annotations
Evidence codes: IAGP association of genotype and phenotype

Genes annotated directly (1):
- CACNA1D (calcium voltage-gated channel subunit alpha1 D): IAGP from ClinVar; IAGP from OMIM; IAGP from ClinVar PMID:17576681; 4 more

Identifier: DOID:9003830
Synonyms: ALDOSTERONE-PRODUCING ADENOMA WITH SEIZURES AND NEUROLOGICAL ABNORMALITIES; CACNA1D-RELATED NEURODEVELOPMENTAL AND ENDOCRINE DISORDERS; PASNA
Parent terms: is a visual epilepsy; is a primary hyperaldosteronism
